Organism: Homo sapiens
Source: Harmonizome dataset GeneSigDB Published Gene Signatures
Set type: PubMedID
Association: gene-PubMedID associations by PubMedID of publication reporting gene signature
Measurement: association by data aggregation

Genes (28):
- ABTB3 (ankyrin repeat and BTB domain containing 3)
- ADARB1 (adenosine deaminase RNA specific B1)
- ANXA8L1 (annexin A8 like 1)
- BCHE (butyrylcholinesterase)
- DPP4 (dipeptidyl peptidase 4)
- FLT1 (fms related receptor tyrosine kinase 1)
- FRMD4A (FERM domain containing 4A)
- IQGAP2 (IQ motif containing GTPase activating protein 2)
- LDLRAD4 (low density lipoprotein receptor class A domain containing 4)
- LIMCH1 (LIM and calponin homology domains 1)
- LINGO2 (leucine rich repeat and Ig domain containing 2)
- NOX4 (NADPH oxidase 4)
- NRP2 (neuropilin 2)
- PARM1 (prostate androgen-regulated mucin-like protein 1)
- PID1 (phosphotyrosine interaction domain containing 1)
- PLAAT1 (phospholipase A and acyltransferase 1)
- PLEKHA7 (pleckstrin homology domain containing A7)
- RASGRF2 (Ras protein specific guanine nucleotide releasing factor 2)
- RIMS2 (regulating synaptic membrane exocytosis 2)
- SLITRK4 (SLIT and NTRK like family member 4)
- SORBS1 (sorbin and SH3 domain containing 1)
- SORL1 (sortilin related receptor 1)
- ST6GALNAC3 (ST6 N-acetylgalactosaminide alpha-2,6-sialyltransferase 3)
- SYNPO2 (synaptopodin 2)
- TFPI2 (tissue factor pathway inhibitor 2)
- TPD52 (tumor protein D52)
- TSPAN15 (tetraspanin 15)
- WNT4 (Wnt family member 4)

Gene set: 20058202-Table4
Study: PMID:20058202
Link: http://genesigdb.org/genesigdb/signaturedetail.jsp?signatureId=20058202-Table4
